Organism: Homo sapiens
Source: CellMarker 2.0
Tissue: Retina
Condition: normal

Marker genes (2):
- FOXG1+: experiment (PMID 32023475)
- SOX1 (SRY-box transcription factor 1): experiment (PMID 32023475)

Cell type: Forebrain cell, Retina
Papers: Single-Cell Transcriptomic Comparison of Human Fetal Retina, hPSC-Derived Retinal Organoids, and Long-Term Retinal Cultures. Cell reports 2020 (PMID 32023475)
